Organism: Danio rerio
Source: FishEnrichr library Phenotype GeneRIF
Set type: genes linked to the term through PubMed papers that mention both

Genes (11):
ism1, cebpa, tmem88a, ncor2, rac2, ncor1, usb1, myb, irf8, cebp1, 192346

Gene list: neutrophil differentiation
